chloroplast protein-transporting ATPase activity
Arabidopsis thaliana, Gene Ontology annotations

Enables the transfer of a solute or solutes from one side of a membrane to the other according to the reaction: ATP + H2O = ADP + phosphate; drives the transport of proteins into the chloroplast stroma.

Identifier: GO:0016464
Synonyms: AAA chloroplast protein-transporting ATPase; ATPase-coupled chloroplast protein transporter activity
Parent terms: is a protein-transporting ATPase activity
Aspect: molecular function
Evidence codes: IBA biological aspect of ancestor; IDA direct assay; IEA electronic annotation

Genes annotated directly (9):
- ycf2 (Ycf2): enables, IDA PMID:30309901; IBA
- FTSH12 (FTSH protease 12): enables, IDA PMID:30309901
- MDH (malate dehydrogenase): enables, IDA PMID:30309901
- emb2458 (FtsH extracellular protease family): enables, IDA PMID:30309901
- FtsHi1 (FtsH extracellular protease family): enables, IDA PMID:30309901
- EMB3144 (AAA-type ATPase family protein): enables, IDA PMID:30309901
- SECA2 (Preprotein translocase SecA family protein): enables, IEA
- AGY1 (Albino or Glassy Yellow 1): enables, IEA
- EMB2083 (AAA-type ATPase family protein): enables, IDA PMID:30309901
